cholesterol 7-alpha-monooxygenase activity
Macaca mulatta, Gene Ontology annotations

Catalysis of the reaction: cholesterol + O2 + reduced [NADPH--hemoprotein reductase] = 7alpha-hydroxycholesterol + H+ + H2O + oxidized [NADPH--hemoprotein reductase].

Identifier: GO:0008123
Synonyms: cholesterol 7-alpha-hydroxylase activity
Parent terms: is a steroid 7-alpha-hydroxylase activity; is a oxidoreductase activity, acting on paired donors, with incorporation or reduction of molecular oxygen, reduced flavin or flavoprotein as one donor, and incorporation of one atom of oxygen
Aspect: molecular function
Evidence codes: IBA biological aspect of ancestor; IEA electronic annotation

Genes annotated directly (1):
- CYP7A1 (cytochrome P450 family 7 subfamily A member 1): enables, IBA; IEA
